GO term: positive regulation of epidermal cell differentiation
Species: Xenopus laevis
Database: Gene Ontology annotations
Description: Any process that activates or increases the frequency, rate or extent of epidermal cell differentiation.
Identifier: GO:0045606
Synonyms: up regulation of epidermal cell differentiation; up-regulation of epidermal cell differentiation; upregulation of epidermal cell differentiation
Parent terms: is a positive regulation of epithelial cell differentiation; is a regulation of epidermal cell differentiation; is a positive regulation of epidermis development
Regulates: positively regulates epidermal cell differentiation
Aspect: biological process
Evidence codes: IMP mutant phenotype

Genes annotated directly (1):
- ventx1.L (VENT homeobox 1 gene 1 L homeolog): acts upstream of or within, IMP PMID:9405105
